# NuRD complex binding

Organism: Canis lupus familiaris
Source: Gene Ontology annotations
Aspect: molecular function
Evidence codes: IEA electronic annotation

Binding to a NuRD complex.

Genes annotated directly (3):
- PWWP2A (PWWP domain containing 2A): enables, IEA
- PWWP2B (PWWP domain containing 2B): enables, IEA
- ZNF827 (zinc finger protein 827): enables, IEA

Identifier: GO:0120325
Parent terms: is a protein-containing complex binding
